Organism: Homo sapiens
Source: Enrichr library UK Biobank GWAS v1
Set type: genes mapped to variants associated with a trait
Resource: https://www.ukbiobank.ac.uk/tag/gwas/

Genes (21):
- OR2B6 (olfactory receptor family 2 subfamily B member 6)
- HLA-C (major histocompatibility complex, class I, C)
- HLA-DQA1 (major histocompatibility complex, class II, DQ alpha 1)
- MRPS6 (mitochondrial ribosomal protein S6)
- H2BC11 (H2B clustered histone 11)
- IP6K3 (inositol hexakisphosphate kinase 3)
- MDC1 (mediator of DNA damage checkpoint 1)
- TRIM40 (tripartite motif containing 40)
- ANKRD55 (ankyrin repeat domain 55)
- RING1 (ring finger protein 1)
- PTPN22 (protein tyrosine phosphatase non-receptor type 22)
- OR2J2 (olfactory receptor family 2 subfamily J member 2)
- HLA-DRB1 (major histocompatibility complex, class II, DR beta 1)
- GPX6 (glutathione peroxidase 6)
- MICA (MHC class I polypeptide-related sequence A)
- TNXB (tenascin XB)
- CFAP251 (cilia and flagella associated protein 251)
- LGI1 (leucine rich glioma inactivated 1)
- BTN3A1 (butyrophilin subfamily 3 member A1)
- KIFC1 (kinesin family member C1)
- BAK1 (BCL2 antagonist/killer 1)

Set: Self-reported rheumatoid arthritis 20002 1464
